Organism: Homo sapiens
Source: miEAA, NPInter mature

microRNAs (2):
- hsa-miR-155-3p
- hsa-miR-373-3p

microRNA set: NONHSAG037718
